Relations of Homo sapiens ADCY8 in MSigDB transcription factor motif sets, through Pathway Commons

ADCY8 has its expression controlled by ATF2; ATF3; CREB1; E2F1; EGR1; EGR2; EGR3; GFI1; HNF1A; HOXA9; HSF1; IL10; JUN; LMO2; MEIS1; PAX2; REPIN1; RXRA; SMAD1; SP1; SREBF1; TCF3; TGIF1.